Nephrosis
Homo sapiens, Harmonizome dataset DISEASES Experimental Gene-Disease Association Evidence Scores 2025

Set type: disease
Association: gene-disease associations by integrating evidence from experimental studies
Measurement: genetic association by data aggregation from genome-wide association and other genetic association studies

Genes (34):
HLA-DQA1 HLA-DQA2 HLA-DRB1 HLA-DQB2 HLA-DRB5 KIRREL2 LIN37 HCST ARHGAP33 APLP1 LRFN3 NPHS1 PROSER3 HSPB6 NFKBID TYROBP PRODH2 TNFSF8 LRRC8C-DT TNFSF15 BTNL2 HLA-DRA ALPG ALPP ECEL1
ALPI DIS3L2 TSBP1 DSE CALHM6 CALHM5 CALHM4 TRAPPC3L PARM1
